GO term: laminin-421 trimer
Species: Macaca mulatta
Database: Gene Ontology annotations
Description: A laminin complex composed of alpha4, beta2 and gamma1 polypeptide chains.
Identifier: GO:0043258
Synonyms: laminin-421 complex; laminin-9 complex
Parent terms: is a laminin trimer
Aspect: cellular component
Evidence codes: IEA electronic annotation

Genes annotated directly (2):
- LAMA4 (laminin subunit alpha 4): part of, IEA
- LAMC1 (laminin subunit gamma 1): part of, IEA
